Organism: Homo sapiens
Source: miEAA, NPInter mature

microRNAs (1):
hsa-miR-490-3p

microRNA set: PPP1R26P1
